Cell type: T cell, Lymph node, Follicular Lymphoma
Species: Homo sapiens
Database: CellMarker 2.0
Cell Ontology: CL:0000084
Papers: The reliability of immunohistochemical analysis of the tumor microenvironment in follicular lymphoma: a validation study from the Lunenburg Lymphoma Biomarker Consortium. Haematologica 2014 (PMID 24510338)
Tissue: Lymph node
Condition: Follicular Lymphoma

Marker genes (3):
- CD3: experiment (PMID 24510338)
- CD4 (CD4 molecule): experiment (PMID 24510338)
- CD8A (CD8 subunit alpha): reported as CD8; experiment (PMID 24510338)
